Organism: Homo sapiens
Source: Probes & Drugs

Targets (8):
- SCN1A (sodium voltage-gated channel alpha subunit 1): blocker; cellular pActivity 8.64
- SCN2A (sodium voltage-gated channel alpha subunit 2): blocker; biochemical pActivity 8.8; cellular pActivity 9.0
- SCN3A (sodium voltage-gated channel alpha subunit 3): blocker; cellular pActivity 7.89
- SCN4A (sodium voltage-gated channel alpha subunit 4): blocker; biochemical pActivity 7.28; cellular pActivity 8.22
- SCN5A (sodium voltage-gated channel alpha subunit 5): blocker; biochemical pActivity 7.4; cellular pActivity 6.68
- SCN7A (sodium voltage-gated channel alpha subunit 7): cellular pActivity 6.39
- SCN8A (sodium voltage-gated channel alpha subunit 8): blocker; cellular pActivity 8.96
- SCN9A (sodium voltage-gated channel alpha subunit 9): blocker; biochemical pActivity 6.2; cellular pActivity 6.15

Compound: SAXITOXIN
